regulation of stress granule assembly
Homo sapiens, miEAA, miRPathDB GO Biological process mature

microRNAs (5):
- hsa-miR-23b-3p
- hsa-miR-1-5p
- hsa-miR-101-3p
- hsa-miR-200a-3p
- hsa-miR-582-5p
